Organism: Homo sapiens
Source: DisGeNET, all sources
Class: Neoplastic Process

Score below 0.1, mostly text-mined (11):
CDK2, CDKN2A, CEACAM5, CEACAM3, CEACAM7, ENO2, KRAS, PSG2, TMSB4X, TP53, MALAT1

Disease: Non-small cell lung cancer stage II
UMLS: C0278505
